Tumor‐associated macrophage (TAM), Bladder, Bladder Cancer
Homo sapiens, CellMarker 2.0

Papers: Single-cell RNA sequencing highlights the role of inflammatory cancer-associated fibroblasts in bladder urothelial carcinoma. Nature communications 2020 (PMID 33033240) | Immunosuppressive tumor-associated macrophages expressing interlukin-10 conferred poor prognosis and therapeutic vulnerability in patients with muscle-invasive bladder cancer. Journal for immunotherapy of cancer 2022 (PMID 35338085)
Tissue: Bladder
Condition: Bladder Cancer

Marker genes (2):
- CD68 (CD68 molecule): experiment (PMID 35338085)
- MRC1 (mannose receptor C-type 1): experiment (PMID 33033240)
